Organism: Homo sapiens
Source: Enrichr library Jensen COMPARTMENTS
Set type: proteins located in a subcellular compartment
Resource: http://compartments.jensenlab.org/

Genes (104):
AKAP4, ARL13B, ATAT1, AURKC, B4GALNT2, BABAM2, BBS1, BBS2, BBS4, CALM1, CALM2, CALM3, CCDC39, CCDC40, CCIN, CCP110, CCT4, CCT6A, CEP135, CEP162, CEP164, CEP290, CEP97, CIMAP3, CSN2,
CUL4A, CUL4B, DAND5, DHFR, DNAH1, DNAH5, DPY19L2, DRC4, FANCB, FDFT1, FOXJ1, GATD3, IFT122, IFT140, IFT172, IFT20, IFT43, IFT52, IFT74, IFT81, INSL6, KCTD17, KIF17, KIF3A, KIF7,
KLC1, MARCHF7, MKKS, MYO1D, NDEL1, NEK1, NEK11, NEK2, NEK7, NEK8, NEK9, NME1, NME2, NME5, ODAD1, ODAD2, ODAD3, ODF1, ODF2, PACRG, PCNT, PKD2, PRKN, RAB3IP, RAB8A,
RABEP1, RFX1, RP2, SELENOP, SERPINB6, SERPINE2, SPAG4, SPAG5, SPATA16, SSH1, SSTR3, SSX2IP, TBCC, TEKT1, TEKT2, TEKT4, TNPO1, TRS-AGA2, TSSK4, TSSK6, TTBK2, TTL, TTLL1, TTLL3, TTLL9,
TUB, TYMS, VANGL1, WDR35

Set: Axonemal microtubule
